# threonine deaminase activity

Organism: Sus scrofa
Source: Gene Ontology annotations
Aspect: molecular function
Evidence codes: IBA biological aspect of ancestor; IEA electronic annotation

Catalysis of the reaction: L-threonine = 2-oxobutanoate + NH4.

Genes annotated directly (2):
- SDS (serine dehydratase): enables, IEA
- SDSL (serine dehydratase like): enables, IEA; IBA

Identifier: GO:0004794
Synonyms: L-threonine ammonia-lyase (2-oxobutanoate-forming); L-threonine ammonia-lyase activity; L-threonine deaminase activity; L-threonine dehydratase activity; threonine dehydrase activity
Parent terms: is a ammonia-lyase activity
